TG(20:4(8Z,11Z,14Z,17Z)/22:4(7Z,10Z,13Z,16Z)/20:4(8Z,11Z,14Z,17Z))
Homo sapiens, Harmonizome dataset HMDB Metabolites of Enzymes

Link: http://www.hmdb.ca/metabolites/HMDB55641
Set type: metabolite
Association: protein-metabolite associations by manual literature curation
Measurement: association by literature curation

Genes (34):
- APOA1 (apolipoprotein A1)
- APOA4 (apolipoprotein A4)
- APOA5 (apolipoprotein A5)
- APOB (apolipoprotein B)
- APOC3 (apolipoprotein C3)
- APOE (apolipoprotein E)
- CD36 (CD36 molecule (CD36 blood group))
- CEL (carboxyl ester lipase)
- CES1 (carboxylesterase 1)
- CETP (cholesteryl ester transfer protein)
- CPT1A (carnitine palmitoyltransferase 1A)
- CPT1B (carnitine palmitoyltransferase 1B)
- CPT2 (carnitine palmitoyltransferase 2)
- DGAT1 (diacylglycerol O-acyltransferase 1)
- DGAT2 (diacylglycerol O-acyltransferase 2)
- LIPA (lipase A, lysosomal acid type)
- LIPC (lipase C, hepatic type)
- LIPE (lipase E, hormone sensitive type)
- LIPF (lipase F, gastric type)
- LIPG (lipase G, endothelial type)
- LPL (lipoprotein lipase)
- MGLL (monoglyceride lipase)
- MOGAT1 (monoacylglycerol O-acyltransferase 1)
- MOGAT2 (monoacylglycerol O-acyltransferase 2)
- MOGAT3 (monoacylglycerol O-acyltransferase 3)
- MTTP (microsomal triglyceride transfer protein)
- P4HB (prolyl 4-hydroxylase subunit beta)
- PLB1 (phospholipase B1)
- PNLIP (pancreatic lipase)
- PNLIPRP1 (pancreatic lipase related protein 1)
- PNLIPRP2 (pancreatic lipase related protein 2 (gene/pseudogene))
- PNPLA3 (patatin like domain 3, 1-acylglycerol-3-phosphate O-acyltransferase)
- PNPLA4 (patatin like domain 4, phospholipase and triacylglycerol lipase)
- SLC27A1 (solute carrier family 27 member 1)
